# manchette disassembly

Organism: Sus scrofa
Source: Gene Ontology annotations
Aspect: biological process
Evidence codes: IEA electronic annotation

The disaggregation of a manchette into its constituent components.

Genes annotated directly (1):
- RSPH6A (radial spoke head 6 homolog A): involved in, IEA

Identifier: GO:1905199
Parent terms: is a cellular component disassembly; part of spermatid development
